GO term: thymidine metabolic process
Species: Rattus norvegicus
Database: Gene Ontology annotations
Description: The chemical reactions and pathways involving thymidine, deoxyribosylthymine thymine 2-deoxyriboside, a deoxynucleoside very widely distributed but occurring almost entirely as phosphoric esters in deoxynucleotides and deoxyribonucleic acid, DNA.
Identifier: GO:0046104
Synonyms: deoxyribosylthymine metabolic process; deoxyribosylthymine metabolism; thymidine metabolism
Parent terms: is a pyrimidine deoxyribonucleoside metabolic process
Child terms with annotated genes: thymidine biosynthetic process (2)
Aspect: biological process
Evidence codes: IDA direct assay; ISO sequence orthology

Genes annotated directly (2):
- Tk1 (thymidine kinase 1): involved in, IDA PMID:6642140; ISO
- Tk2 (thymidine kinase 2): involved in, IDA PMID:21444706

Further genes annotated to more specific terms (1):
Dtymk
